Organism: Danio rerio
Source: FishEnrichr library GO Biological Process 2018
Set type: genes annotated to a Gene Ontology biological process

Genes (9):
- npr2 (natriuretic peptide receptor 2)
- gucy2ca (guanylate cyclase 2Ca)
- npr1a (natriuretic peptide receptor 1a)
- gc2 (guanylyl cyclase 2)
- si:dkey-37g12
- gucy2g (guanylate cyclase 2g)
- gucy2f (guanylate cyclase 2F, retinal)
- si:ch73-139e5
- gucy2d (guanylate cyclase 2D, retinal)

Set: cGMP metabolic process (GO:0046068)
